Worry too long after embarrassment 2000
Homo sapiens, Enrichr library UK Biobank GWAS v1

Set type: genes mapped to variants associated with a trait
Resource: https://www.ukbiobank.ac.uk/tag/gwas/

Genes (31):
AFF2, ARPP21, BMAL1, CELF4, CLDN23, CTNND1, DRD2, ENAH, FBXL17, GRM5, GRM8, H2BC9, HTT, LMO3, MAGI2, MSRA, NMUR2, NR4A2, PFDN1, RABEPK, RBFOX1, RORB, SATB1, SLC35D4, STAG1,
TCERG1L, TNKS, USP37, UTP25, XKR6, YWHAB
